microRNA set: mir-434
Organism: Rattus norvegicus
Source: miEAA, miRBase Family precursor

microRNAs (1):
rno-mir-434-1
